# larval ventral pharyngeal gustatory receptor neuron VP3

Organism: Drosophila melanogaster
Source: Alliance of Genome Resources curated wild-type expression

Gustatory receptor neuron of the larval ventral pharyngeal sense organ that probably expresses Gr28a and Gr68a (Choi et al., 2016). There is one of these cells per hemisphere (Choi et al., 2016).

Genes expressed here (2):
- Gr28a (Gustatory receptor 28a): (third instar larval stage, in situ reporter) PMID:27486388
- Gr68a (Gustatory receptor 68a): (third instar larval stage, in situ reporter) PMID:27486388

Identifier: FBbt:00047437
Synonyms: GRN VP3
Parent terms: is a larval gustatory receptor neuron of the ventral pharyngeal sense organ
